# GO0007034 vacuolar transport

Organism: Homo sapiens
Source: miEAA, miRWalk GO mature

microRNAs (6):
hsa-miR-21-5p, hsa-miR-335-5p, hsa-miR-373-3p, hsa-miR-7-5p, hsa-miR-877-3p, hsa-miR-877-5p
